Dpf2 (double PHD fingers 2)
Mus musculus, TFLink, small- and large-scale evidence

Targets (1500):
Micos10, Supv3l1, Mapk9, Afmid, Arx, Ptprg, Zfp532, Sh2b3, Syt7, Flywch1, Foxn3, Fam135a, Adamts10, Zfp384, Ranbp1, Vti1a, Bcar3, Arid1b, Mtf2, Adgrv1, Rasgrp2, Cnot6l, Srp72, Marchf7, Pde4b,
Pigm, Ppp1r12a, Tm2d2, Atic, Crbn, Ccne2, Tfdp1, Usp3, Rplp0, Dmxl1, Dexi, Plcb4, Taf4, Slc20a1, Prkd3, Serinc3, Mrpl15, Tmem229a, Catsperg1, Ppp4r1, Unc119, Dusp1, Mest, Polr1d, Clint1,
Wls, Ly6g6c, Kansl1l, AU040320, Mysm1, Gm9958, Paf1, Taf1d, Tcte2, Mfap3l, Mbtd1, Fam162a, Inpp5a, U2surp, Mapk11, Lrfn4, Naa25, Cxxc4, Kcmf1, Isca1, Lmln, Sec24b, Ccnb2, Rpl31, Fblim1,
Bcl9l, Fbxw9, Letmd1, Arl4a, Actg1, Clcn3, Kcnk3, Zranb3, Psmb8, Exoc2, Zfp236, Tubb5, Fut10, Rcbtb2, Zfp24, Thap2, Eapp, Lrrc1, Sh3glb1, Ndufa7, Ppp1r15a, Irf2bpl, Cisd1, Lrfn1, Dclk2,
Rpl18, Srgap3, Iba57, Irgm1, Trak2, Tm9sf2, Ring1, Syngr2, Zfp609, Rdm1, Apoe, Mtx3, Stk38l, Adss1, Ttc8, Snx5, Csrnp2, Rhbdd3, Tulp4, Entrep3, Mmgt2, Hsd17b4, Sipa1l1, Mex3b, Hsd17b8,
Mtres1, Rtkn, Rps27l, Lbh, Med13l, Mesd, Nrf1, Kmt5b, Nol7, Map2k6, Dhrs7, Ncoa5, Tm2d1, Mpdz, Tob2, Zfp280d, C1ql1, Snapc5, Atf7ip, Kpnb1, Efna4, Tor1b, Efnb3, Hipk3, Kank2,
Coq3, Sema6b, H2ac6, Fam163b, Tor1aip1, Foxj3, Zfp219, Iqsec1, Adk, Aebp2, Suds3, Atp6v1a, Tha1, Aven, Siah2, H2bc18, Shank1, Bnc2, Zc3h10, Cnot1, Rpl7a, Cep104, Polg, Fam3c, Med1,
Gpc6, Sclt1, Ywhaq, Hspa9, Tkt, Bend7, Kcnq5, Cryz, Uba52, Gm20708, Ism2, Purb, Atf5, Tcf15, Rusc2, Pigl, Iqcg, Gli3, Tbcb, Thra, Gpr153, Bbc3, Agap1, AY074887, Camta2,
2410002F23Rik, Mov10, Cnih2, Rpl32, Nynrin, Gm5447, Rpn2, Gm37988, Tnpo2, Pabpc4, Rbm39, Aplp1, Nfkbid, As3mt, Mecr, Map2k3, Etv5, Kdelr2, Gstm5, Tut7, Zc3h4, Pigt, Gm4707, Rasal3, Gramd1a,
Schip1, Sox5, Cux2, Afdn, Fa2h, Nectin3, Gatad1, Tk1, Hmgn1, Bcl7a, Hyal3, Ptprj, Tfap2c, Sack1h, AU041133, Ppp1r9b, Sphk2, Ctnnb1, Acbd4, H2ac22, Pigz, Usp25, Rmi2, Ube2a, Zfp148,
Ube4b, Acss3, Furin, Bsg, Pnp, Cdc123, Cand1, Mrpl33, Smad7, Enc1, Washc1, Ptpn14, H2bc1, Dtx3, Naa12, Morc2a, Lrrc8d, Elk4, Ttc19, Zfp407, Chpt1, Gpat3, Qser1, Cip2a, Spmip7,
Apbb3, Ccdc88a, Elac1, Rpl34, Zfp106, Cdkn1a, Atn1, Tada2a, Mst1, Ninl, Mgme1, Gnpda1, Jund, Canx, Ppat, Tmem33, Usp2, Obsl1, Zfp423, Cdk4, Pakap, Ogdhl, Heph, Hsp90b1, Cep170b,
Eps15, Wdr44, Tsku, Mtmr2, Gps2, Fam220a, Brd4, Kif20a, Plekhg3, Snrpe, Plk2, Zfp326, Jade1, Mta3, Mkrn2, Ints4, Csnk1d, Ugp2, Phactr1, Rapgef6, Rbbp8nl, Bltp3a, Stum, Irak2, Trpm4,
Ttll4, Rcc1, Ctbp2, Stmn1, Bzw1, Ranbp17, Nudt5, Rnf139, Dusp7, Tjap1, Sp3, Socs5, Zfp82, Dock7, Eaf2, Notch1, Slirp, Fus, Rhobtb3, Atp8b2, Klf7, Id3, Srsf4, Dlgap4, Ints12,
Rps14, Rpl21, Wdr3, Xpo1, Stam, Adam9, Rap2a, Pik3ip1, Rgs6, Rex1bd, Tbl1xr1, Bsdc1, Ghr, Pbld1, Pwwp3a, Dnajc1, Slc60a2c, Phactr3, Xpnpep3, Ate1, H2az1, Set, Hnrnpl, Ext1, Greb1,
Pdcd2l, Zkscan17, Clasrp, Yeats4, Smc1b, Enah, Mcts2, Sltm, Hexim2, Svop, Fcor, Scrib, Tmem229b, Ash2l, Atf7, Pibf1, Cd2bp2, Arhgap21, Ccnb1ip1, Elk1, Itm2b, Tyw3, Cxxc5, Gtf2i, Mex3d,
Cdk6, Lypla1, Slc44a1, Ak4, Cspp1, Cul5, Rasa2, Spaca6, Lpgat1, Zcchc14, Pafah1b1, Wdr4, Ice1, Ptpra, Tmem238, Maf, Adsl, Utp14b, Arhgap27, Mcm10, Paics, Scyl1, B3galt1, Zbtb7b, Rps19,
Cspg5, Mfsd11, Vamp5, Bcl6, Glis2, Fam120a, Slc38a2, Uxs1, Btf3, Vps29, Dcbld1, Ngly1, Nrp2, Zranb2, Azi2, Gorasp2, Srsf2, Kdm5b, Rhobtb1, Prdm15, Rps10, Timmdc1, 4933406P04Rik, Scd2, Man2a2,
Atp2a2, Jak1, Nid2, Plcxd1, H2bc7, Gm16253, Hmgb1, Psma4, Maml1, Vmp1, Szrd1, Ap5b1, Aurkaip1, Xpa, Foxp1, Atp8a1, Elp5, Setd5, Yars1, G3bp2, Crebl2, D17H6S53E, Mroh8, Scaf8, Mplkip,
Tti2, Mms22l, Fbxo36, Bcas2, Lmo4, Gramd2a, Dapk3, Cacna1h, Ddx17, Ppp1r35, B3galt4, Sulf1, Osbpl5, Sidt2, Dennd4b, Tpd52, Eml3, Rpl12, Rabep1, St3gal4, Btg3, Akt3, Lrp12, Rapgef2, Gm28036,
Rpl13a, Snx10, Trib1, Plpp5, Hdgfl2, Gid8, Phf8, Gnptab, Als2, Cdk5r1, Dnmt3a, Ncoa2, Slco1a5, Gpr85, Baz2b, Ap3m1, Dcc, Slc25a36, Nln, Rbm47, Shf, Crlf3, Cdc42bpa, Flywch2, Larp1,
Nadk2, Agps, Rnf123, Bag1, Zcchc2, Smim1, Tssc4, Gclc, Glcci1, Rps28, Pik3c2b, Timm21, Phldb2, Tspyl3, Paox, Lfng, Rab6b, Slc35g1, Tapbp, Rpl10a, 3110082J24Rik, Dchs1, Lrsam1, Slc35b2, Lnpep,
Rfc4, Cdc40, Emx1, Cds1, Unc5a, Grcc10, Cdx1, Ncdn, Hoxa4, Magohb, Crem, Kdf1, Pan2, Garem2, Nfe2l3, Midn, Tent5c, Atrx, Sugct, Slc30a9, Acvr2b, Wrap53, Gm5148, Sra1, Ddx47,
Slc25a10, Baiap2, Ahcyl1, Skil, Dab2ip, Soat1, Gli1, Cops7a, Foxk1, Morf4l1, Diaph1, Scmh1, Birc6, Tmem64, Klhdc1, Sap25, Wdr48, Cirbp, Ubqln1, Tpm4, Prrg4, Cnot6, Smchd1, Rnf227, Atrnl1,
Rnf19b, Psmb4, Chst8, Teddm2, Hmga1, Prr14l, Dennd1a, Zcchc4, Mrps6, Med16, Mettl17, Wac, Fance, Aff1, Alg1, Itsn2, Eif2s3y, Srsf6, Atp5mg, Ubb, Acsl3, Tmsb10, Phykpl, Slc15a4, Rbpj,
Limk1, Gbe1, Wtap, Zmym4, Fam168b, Ccng2, Naa50, Slain1, Pik3c2a, Ddx21, Polr2a, Nudcd1, Mxra7, Gm10190, Lamb2, Pdlim5, Srsf11, Wwox, Zmiz1, Kcnq1, Sec63, Zfp710, Scai, Fhip2b, Adipor1,
Pdpk1, Zfp395, Acvr1, Gsc2, Rbm12, Chd9, Nck2, Pard3, Pcbp1, H2ac15, Myl12b, Ccnk, Bend5, Taf4b, Ssbp2, Slc23a3, Ptpre, Kcnab2, Med12l, Spg11, B3glct, Picalm, Cited2, Sdhaf2, Neurl2,
Wdr12, Baz2a, Kcp, Shb, Mcc, Eif4e1b, Pgls, Ackr4, Lsm14a, P4ha1, Bpnt2, 2810408A11Rik, Ctdspl2, Thy1, Prrt2, Bloc1s2, Fyn, Atxn7l2, Dhx32, Galnt2, Med29, Prdm11, Pafah2, Psip1, Nadk,
Osgin2, Hps5, Ece1, Nhs, Kmt2a, St7, Top6bl, Hspa8, Trim36, Enkd1, Naa35, Snap91, Ankrd6, Hes6, Faap100, Gm6658, Mn1, Wdr82, Prcd, Klhdc8a, Tinagl1, Dsg2, Adgrl2, Haus3, Lrrc58,
Kpna2, Junb, Syce2, Mob4, Man2c1, Trhde, Ggnbp2, H4c1, Neurod1, Ccdc6, Tab1, Kdsr, Pbx2, Zfp524, Dna2, Gpd2, Gnb4, Hdgf, Evi5, Tmpo, Scap, Adgrl1, Fndc3b, Qtman, Itga5,
Epc1, Dhx9, Rpl18a, Dnai1, Tdrd3, Cep95, Thumpd1, Zbtb16, Myl6, Psmc3, Pygo2, Zdhhc6, Adora2a, Tfcp2l1, Jarid2, Paip1, Igf2bp2, Sulf2, Nipsnap2, Col11a2, Ufsp1, Ipo7, Eif4a2, Rasef, Utp3,
Lemd1, Slc27a2, Caps2, Cacng8, Purg, Prr14, Zfp746, Tmem39b, Plekha8, Slc48a1, Mpc1, Pdcd2, Dipk1a, Rap1gds1, Ran, Comtd1, Supt16, Slc5a3, Celf1, Mapre1, Zfas1, Grsf1, Rps20, Arid1a, Mllt10,
Casz1, H2ac4, Rabggtb, Pde8a, Dcaf5, Coro6, Pcyt1a, Fiz1, Vps37d, Gtf2a2, Galnt12, Fbxw2, Eef1akmt3, Ankrd28, Klf15, Gab2, Klhl9, Epha2, St13, Tmem121b, Ap5m1, Ddi2, Gm11627, Gabbr1, Nipa2,
Nedd1, Coasy, Nod1, Rab11fip2, Rfx8, Usp53, Rab26, Pnrc1, Fitm2, Kmo, Steap2, Ywhah, Tmem168, Dnajc6, Gpr45, Agrn, Rnps1, Itgb1bp1, Hsf3, B4galt7, Fermt2, Actr3, Fbxo30, Pcdh9, Lsp1,
Zfp507, Amotl1, Ermp1, Arl2bp, Ttc41, Rybp, Unc5b, Prrg1, Naa60, Thsd1, Pphln1, Swsap1, Esco1, Esrp2, Abcc4, Gprc5c, Pde5a, Hexb, Filip1l, Cbfb, Gm3625, Itprip, Arhgef11, Lif, Clec12a,
Zfp608, Atf7ip2, Dtnb, Rom1, Kras, Psme1, Gm11175, Tsnax, Zfp629, Actr3b, Ccnl1, Ptpn3, Map4k4, Lrrc75a, Tusc2, Nsd3, Fgf9, Agap3, Slc27a3, Frg2f1, Slc25a4, Mrpl20, Cyb5r1, Isl2, Acad9,
Pias2, Insr, Poldip3, Adgrl3, Irak3, Rpl35a, Sco2, Commd7, Dynlrb1, Cimip2a, Donson, Glyr1, Scamp3, Spata33, Zfp60, Foxp4, Flvcr1, Msh4, Tmem54, Zc3h12a, Smarce1, Arl6ip4, Brd3, Paip2, Rara,
Acaca, Atp8b1, Nab1, Rtca, Pank2, Ypel2, Cerkl, Klf10, Pop5, Rprd2, D630045J12Rik, Lnx2, Bcat2, Depdc7, Cd55, Mylip, Six2, P2ry1, Pak5, Pde8b, Pkp2, Lamc2, Mex3c, Paxbp1, Rdh10,
Numbl, Snx25, Ep300, Foxo3, Polr1b, Cnpy1, Bud13, Epn3, Rab3ip, Med22, Kansl3, Smarcd1, Cenpu, Dffb, Sgcb, Smc3, Ndufs6, Fbxo34, Nbn, Rad9b, Mxi1, Trip12, Nphp4, Hmox2, Gse1,
Chmp5, Syncrip, Phf1, Arid4b, Plch1, Evpl, Smc5, Emx2, Adamts9, Tbrg4, Slc6a8, Haus4, Smad5, Rhbdl1, Nat10, Tsc22d4, Zfp36, Gpr68, Ipo5, Oxsm, Foxk2, Mgat5b, Rps8, Kcnj4, Pagr1a,
Cul7, Ahdc1, Chek1, Ca14, Atxn2, Dnajb4, Rpp21, Sp1, Uckl1, Bscl2, Hs2st1, Shank3, Plcg1, Cdip1, Rspo1, Tshz3, Zswim7, Cep72, Cdkl2, Pxdn, Slco5a1, Zcrb1, Atp5f1b, Fgfr2, Hagh,
Ung, Rif1, Ino80d, Orai3, Gdap2, Ptprd, Ube2e3, Ints10, Ppp1r2, H2ac11, Izumo2, Aadat, Apbb2, Nfkb1, Dgat2, Alyref2, Nfkbiz, H2ac7, Ocel1, Xiap, Bin1, Snx19, Trap1, Plekha4, Agap2,
Tbk1, Cltc, Ss18l1, Gnas, Hes1, Ccdc159, Kdg4, Gtf2b, Srd5a3, Nudt1, Tenm4, Rnf103, Rad54l2, Abi2, Snrpg, Crebzf, Satb1, Mcu, Lypd6b, Zzz3, Prkar1b, Eif4h, Slc4a11, Mycbp2, Chtf8,
Maip1, Wipf2, Arid2, Ppan, Psma7, Kat6a, Gpc4, Kank3, Hist1h2ap, 2810021J22Rik, Mllt6, Tiprl, Sos1, Fxr1, Hoxc5, Zmym3, Slc31a2, Mettl1, Guf1, Nubp1, Znfx1, Man1a2, Paqr4, Dram1, Tunar,
Bag4, Mmp25, Relb, Ppp1r10, Spr, Tle6, Rcn1, Zfp639, Spred1, Sec11a, Gcn1, Ppip5k1, Mettl23, Taf10, Mix23, Fahd1, Ube2d3, Trmt2a, Polr2i, Arnt2, Slc3a2, Lemd3, Epn1, Gtf2h1, Skic8,
H3c1, Cdc42ep3, Cln8, Ube2e1, Mtg1, Eml2, Zfx, Xtbd1, Add1, Hnrnph3, Mdk, Tgfb1, Sod1, Gpx4, Inha, Cdc73, Pole4, Umps, Huwe1, Pds5a, Ep400, Nae1, 2210418O10Rik, Parp12, Qrich1,
Agbl5, Tcf12, Egln2, Zfp367, Cep57, Ctr9, Eif4enif1, Ehmt2, Paqr8, Ppp1cc, Azin2, Rpl23a, Yipf2, Acvr2a, Isg20, C2, Rprm, Smg5, Ftl1, Memo1, Ltbp4, Gm14393, Dll1, Mtdh, H2ac1,
Large1, Eef1a1, Prep, Rbm22, Reck, Rps9, Arhgap42, Cnbd2, Tpm1, Slc16a9, Klhl35, Cep55, Papola, Btf3l4, Zbtb38, Cdc42se2, Hnrnph1, Shisa5, Tenm1, Mafa, Fam78b, Osgep, Dzip3, Cisd2, Oxct1,
Nsmaf, Sptbn1, Rnf146, Jmjd1c, Apex1, Sfxn5, Eif4e, Fxr2, Amigo2, Mageb3, Kdm1a, Mrm2, Nfatc4, Arhgap11a, Upp2, Fubp1, Ccn1, Fbxl3, Hnrnpu, Brd2, Trim8, Necab3, Prmt3, Bcl7c, Ca7,
Pcbp2, Dlgap3, Zfp281, Acvr1c, Igdcc3, Ago3, Polr3g, Kcnmb4, Mex3a, Spred2, Rdx, Acp6, Spry2, Arhgap12, Tbkbp1, Sh3tc1, Hcfc1, Cux1, Cdyl, Tlnrd1, Mtcl1, Dap3, Lig4, Brd10, Pls1,
Gm28047, Il33, Mvb12b, Prkacb, Dab2, Zfp518a, Slc10a7, Tmem131l, Cntnap2, Nudt9, Pea15a, Myl12a, Osbpl7, Thoc3, Pbld2, Ppp2r5e, Slc35d1, Ccdc9, Crot, Mtpn, Peli1, Ncam1, Matr3, Smad4, Txnl4a,
Rbm4b, Ptpa, Rps23rg1, Rpl3, Ccdc158, Mrps18b, Cyth2, Mnt, Iqcb1, Mcl1, Jpt2, Fignl1, Mrps18a, Usp19, Raph1, Tab2, Kif16b, Slc4a2, Zfp597, Kdm2b, Ubc, Arrdc3, Wdr5, Esrra, Trnau1ap,
Fbxo16, Wnt2, Zic4, Neurl4, Dync2h1, Capzb, Znrf1, Rgl2, Poln, Relt, Caprin1, Rhbdf1, Atxn2l, Spint1, Ribc2, Adamtsl4, Rims2, Wasf1, Zfp512b, Patl1, Tarbp2, Ephb2, Ctsa, Cdh1, Srgap1,
Rmi1, Rbl1, Rps18, Msi2, Tafa5, Axin2, Arhgef12, Faah, Maml3, H1f4, Ctdnep1, Hcfc2, 2200002D01Rik, H2ac23, Tyw5, Lpcat4, Capn7, Hnrnpr, Ddr1, Cracdl, Poglut3, Spry1, Tmem191, Ppa2, Lamtor2,
Anp32a, Ccn2, H2bc4, Igf2bp3, Cd164, Tmem79, Syde1, Rev1, Gm9925, Rere, Casd1, Ubtd2, Sgtb, Sspo, Glul, Rell1, Zfp11, Mrgbp, S100pbp, Celf2, Psmd9, Zfp521, Krtap31-3, Dnajb14, Prickle1,
Raver2, Rfk, Cpne1, Wwp1, Secisbp2, Cldn4, Tet1, Sec24d, Kbtbd2, Lrig2, Ptprr, Sgms1, Zwilch, Derpc, Pcbd2, Surf6, Cplane1, Ap1g1, Hsf5, Zbtb34, Rpl26, Wnt2b, Ndufb10, Gm49342, Dhrs13,
Ttc39d, Gatad2b, Phip, Mphosph9, Mettl5, Rnf26, Elapor1, Htr7, Arf1, Nectin1, Lrp3, Chsy1, Tiparp, Cpsf3, Syngr1, Adgra2, Zfp628, Sephs1, Cntn4, Srsf3, Arap2, Gpr176, E2f3, Rcbtb1, Dio3,
Prrc2a, Sanbr, B3gnt7, Gm10295, Fam13b, Tnrc18, Etl4, Mkrn1, H3c2, Rnf220, Ddx59, Prrt1b, Rcl1, Adnp, Zfp341, Bhlhe40, Tdh, Smim14, Ltbr, Tbx3, Racgap1, Rnf111, Cipc, Ccdc97, Ankrd17,
Bmf, Tmem135, H2ac13, Pax6, Pccb, Sema6a, Gpld1, Fam53c, Hsp90aa1, Samd4, Eif1, Ccna2, Kansl1, 4930519P11Rik, Bean1, H2ac8, Bptf, Dap, Cbfa2t3, Ubqln4, Amd1, Dcp2, Ash1l, Agpat2, Lsm1,
Sinhcaf, Zfp513, D3Ertd751e, Zfp1006, Zfp704, Wrn, Tob1, Slc22a23, Klhl2, Eed, Slc37a3, Tstd1, Iqank1, Gigyf2, Npm3, Utp4, Shld2, Tent4b, Helz, Usp30, Pdss2, Slc7a7, Slc12a2, Adgrb3, Gapdh
